Organism: Bos taurus
Source: Gene Ontology annotations
Aspect: molecular function
Evidence codes: IEA electronic annotation

Genes annotated directly (1):
- AKR1B1 (aldo-keto reductase family 1, member B1 (aldose reductase)): enables, IEA

GO term: D-xylose reductase (NADPH) activity
Catalysis of the reaction: xylitol + NADP+ = D-xylose + NADPH + H+.
Identifier: GO:0032866
Synonyms: D-xylose:NADP reductase activity
Parent terms: is a aldose reductase (NADPH) activity
